# Btbd19

Organism: Mus musculus
Source: miEAA, NPInter mature

microRNAs (10):
mmu-miR-1961 mmu-miR-1953 mmu-miR-146a-5p mmu-miR-146b-3p mmu-miR-296-3p mmu-miR-30c-1-3p mmu-miR-98-5p mmu-miR-99b-3p mmu-miR-450b-3p mmu-miR-31-3p
